Organism: Macaca mulatta
Source: Gene Ontology annotations
Aspect: biological process
Evidence codes: IEA electronic annotation

Genes annotated directly (1):
- PKHD1 (PKHD1 ciliary IPT domain containing fibrocystin/polyductin): involved in, IEA

GO term: regulation of cholangiocyte proliferation
Any process that modulates the frequency, rate or extent of cholangiocyte proliferation.
Identifier: GO:1904054
Synonyms: regulation of hepatoblast proliferation
Parent terms: is a regulation of epithelial cell proliferation
Regulates: regulates cholangiocyte proliferation
